Organism: Homo sapiens
Source: Harmonizome dataset HuGE Navigator Gene-Phenotype Associations
Set type: phenotype
Association: gene-phenotype associations by automated GWAS curation
Measurement: genetic association by text-mining

Genes (99):
- APOL1 (apolipoprotein L1)
- HLA-DRB1 (major histocompatibility complex, class II, DR beta 1)
- SLC6A4 (solute carrier family 6 member 4)
- APOH (apolipoprotein H)
- P2RX7 (purinergic receptor P2X 7)
- FGB (fibrinogen beta chain)
- ACE (angiotensin I converting enzyme)
- MDM2 (MDM2 proto-oncogene)
- CTLA4 (cytotoxic T-lymphocyte associated protein 4)
- DNASE1 (deoxyribonuclease 1)
- TP53 (tumor protein p53)
- CARD11 (caspase recruitment domain family member 11)
- FCGR3A (Fc gamma receptor IIIa)
- TNFRSF1B (TNF receptor superfamily member 1B)
- ITGAM (integrin subunit alpha M)
- TNF (tumor necrosis factor)
- IL1RN (interleukin 1 receptor antagonist)
- TNIP1 (TNFAIP3 interacting protein 1)
- ESR1 (estrogen receptor 1)
- IL12B (interleukin 12B)
- VEGFA (vascular endothelial growth factor A)
- MYH9 (myosin heavy chain 9)
- C1QC (complement C1q C chain)
- FCGR3B (Fc gamma receptor IIIb)
- ABCB1 (ATP binding cassette subfamily B member 1)
- HLA-DQB1 (major histocompatibility complex, class II, DQ beta 1)
- PTPN22 (protein tyrosine phosphatase non-receptor type 22)
- CRP (C-reactive protein)
- TNFSF4 (TNF superfamily member 4)
- TGFB1 (transforming growth factor beta 1)
- PARP1 (poly(ADP-ribose) polymerase 1)
- SPP1 (secreted phosphoprotein 1)
- UGT1A7 (UDP glucuronosyltransferase family 1 member A7)
- BANK1 (B cell scaffold protein with ankyrin repeats 1)
- SLC15A4 (solute carrier family 15 member 4)
- CCL3L1 (C-C motif chemokine ligand 3 like 1)
- AGER (advanced glycosylation end-product specific receptor)
- KLK1 (kallikrein 1)
- PON3 (paraoxonase 3)
- HAS2 (hyaluronan synthase 2)
- CCL2 (C-C motif chemokine ligand 2)
- ACTN4 (actinin alpha 4)
- CD244 (CD244 molecule)
- C1QA (complement C1q A chain)
- PHRF1 (PHD and ring finger domains 1)
- PDCD1 (programmed cell death 1)
- PXK (PX domain containing serine/threonine kinase like)
- CCR2 (C-C motif chemokine receptor 2)
- IL12RB1 (interleukin 12 receptor subunit beta 1)
- MECP2 (methyl-CpG binding protein 2)
- IRF7 (interferon regulatory factor 7)
- SNTB1 (syntrophin beta 1)
- SLC5A11 (solute carrier family 5 member 11)
- FCGRT (Fc gamma receptor and transporter)
- HTR1A (5-hydroxytryptamine receptor 1A)
- BLK (BLK proto-oncogene, Src family tyrosine kinase)
- IKZF1 (IKAROS family zinc finger 1)
- C5 (complement C5)
- IL10 (interleukin 10)
- IRF5 (interferon regulatory factor 5)
- TRAF1 (TNF receptor associated factor 1)
- CCR5 (C-C motif chemokine receptor 5)
- CYP2B6 (cytochrome P450 family 2 subfamily B member 6)
- RASGRP3 (RAS guanyl releasing protein 3)
- FCGR2B (Fc gamma receptor IIb)
- HLA-DQA1 (major histocompatibility complex, class II, DQ alpha 1)
- C1QB (complement C1q B chain)
- PMS2 (PMS1 homolog 2, mismatch repair system component)
- IL18 (interleukin 18)
- MTMR3 (myotubularin related protein 3)
- PON1 (paraoxonase 1)
- SERPINE1 (serpin family E member 1)
- CFB (complement factor B)
- IL21 (interleukin 21)
- CYP2C19 (cytochrome P450 family 2 subfamily C member 19)
- SCGB1A1 (secretoglobin family 1A member 1)
- LTA (lymphotoxin alpha)
- APOL3 (apolipoprotein L3)
- TLR9 (toll like receptor 9)
- PDGFRA (platelet derived growth factor receptor alpha)
- NOS3 (nitric oxide synthase 3)
- ETS1 (ETS proto-oncogene 1, transcription factor)
- HCG27 (HLA complex group 27)
- STAT4 (signal transducer and activator of transcription 4)
- TNFAIP3 (TNF alpha induced protein 3)
- MSH5 (mutS homolog 5)
- CDKN1A (cyclin dependent kinase inhibitor 1A)
- UGT2B7 (UDP glucuronosyltransferase family 2 member B7)
- CYP2C9 (cytochrome P450 family 2 subfamily C member 9)
- CYP3A5 (cytochrome P450 family 3 subfamily A member 5)
- AGT (angiotensinogen)
- LMAN1 (lectin, mannose binding 1)
- IRAK1 (interleukin 1 receptor associated kinase 1)
- NFE2L2 (NFE2 like bZIP transcription factor 2)
- AGTR1 (angiotensin II receptor type 1)
- OAZ1 (ornithine decarboxylase antizyme 1)
- MBL2 (mannose binding lectin 2)
- FCGR2A (Fc gamma receptor IIa)
- HLA-DPB1 (major histocompatibility complex, class II, DP beta 1)

Set: Lupus Nephritis
Glomerulonephritis associated with autoimmune disease SYSTEMIC LUPUS ERYTHEMATOSUS. Lupus nephritis is histologically classified into 6 classes: class I - normal glomeruli, class II - pure mesangial alterations, class III - focal segmental glomerulonephritis, class IV - diffuse glomerulonephritis, class V - diffuse membranous glomerulonephritis, and class VI - advanced sclerosing glomerulonephritis (The World Health Organization classification 1982). (Experimental Factor Ontology, EFO_0005761)
